anchoring junction
Homo sapiens, Harmonizome dataset COMPARTMENTS Text-mining Protein Localization Evidence Scores

A cell junction that mechanically attaches a cell (and its cytoskeleton) to neighboring cells or to the extracellular matrix. (Gene Ontology, GO_0070161)

Set type: cellular component
Association: protein-cellular component associations from automated text-mining of biomedical literature
Measurement: association by text-mining

Genes (1013):
PXN VCL SRC CDH1 DSP FN1 DSG1 JUP DSG3 PTK2 CDH5 DSG2 AKT1 DSC2 PKP2 CTNND1 DSC3 RAC1 CDH2 RAC3 PTK2B TJP1 ZYX ILK PKP1
BCAR1 CTNNB1 CDC42 OCLN NECTIN1 CRK AFDN TNS1 SEBOX ITGB1 PTPN11 DSC1 PTPN12 VASP SDC4 FERMT1 CSK PKP3 FYN MMP2 GRB2 CDSN ITGB6 PTPRD CTTN
EGFR ITGB4 ITGB7 FERMT2 ITGB8 TLN1 GIT1 GJA1 ITGB3 DSG4 DLC1 MMP9 ARHGAP35 PTEN DNM2 GRB7 CLDN7 PTPN3 PARVA ITGB2 NEDD9 CLDN1 PALS1 JUN MSN
PERP EZR TRIP6 GRP PKP4 RDX PAK1 TJP2 CAV1 CD44 TNC TNS2 VEGFA MET PLAU TGFB1 MAPK3 ITGA5 CRB1 TNS4 PARVB ARHGEF7 NECTIN2 CGN BCAR3
EPHA2 GIT2 CRKL IVL CTNND2 PPL PKN1 CLMP RB1CC1 HGF THBS1 SPP1 CLDN5 LPP DOCK1 TMEM43 ITGAV LHX3 MYLK CCND1 RAPGEF1 ARHGAP1 ROCK1 ERBB2 CASP3
KDR MBTPS1 TP53 PALLD IQGAP1 EVPL ZHX2 ARVCF PTPN1 IGF1 LPXN TIAM1 VAV2 RAC2 LASP1 STARD13 SAR1A DMD HRAS STAT3 PARD6A CTNNA1 CBL SORBS1 PKD1
FGF2 ICAM1 RHOB RAP2B MTOR CDH11 ARF3 RAB1B FERMT3 LYN CXCL12 LIMS2 MAPK8 PLEKHA7 ARHGAP18 VEZT LIMS3 MAPK14 FLNA RASA1 LAMB2 PGM5 PTS ACTN4 CIB1
ALPG ALPP ALPL ALB PFN1 COL17A1 VCAM1 ITGA6 FLG HNF4A CTNNA3 IGF1R EFNA1 ROCK1P1 INS ASAP1 CLDN3 F11R LORICRIN CLDN4 ITGA3 KLK5 ZFYVE21 PATJ KLK7
LEF1 KRT14 NECTIN4 RACK1 PLG PNN KRT18 RND3 NCK2 GRPR JAK2 TNF TJP3 PSMC6 CCN2 ENO2 MAPK1 PFN2 SYK FGF1 PVR PLEK CDKN2A TLN2 PARVG
TNS3 NEXN ESR1 KRT10 KRT8 TPM1 SDC1 KAZN TGM2 ESAM MAPK11 FLT4 FSCN1 PFN4 NF2 GSN ITGA2 KRT1 JAM3 CRB3 AJUBA ITGA7 IRS1 ITGA4 IBSP
SHB LIMA1 GSTA1 FLT1 FOS KLF8 YES1 ITGA2B AJAP1 GFAP ZNF384 GSTA3 GSTA4 GSTA2 LIN7C SMAD2 KRT13 NOTCH1 APBB1IP NOS3 ROCK2 LRPAP1 F2R FBXO7 CALR
MMP14 ARHGDIA ARF6 CDK20 ARHGEF28 SLC25A16 EPB41 WASL NRAS PPFIA1 ITGB1BP1 MGAT5 BGLAP ANGPT1 MMP7 TIMP2 LIMS1 CD9 NPHP1 CD151 ACTB RSU1 INPPL1 TES ARHGEF6
LIMK1 CCDC85A NEBL CDKN1A LMO7 ACTG1 TGFB3 CAST CD34 TM4SF5 KNG1 UTRN GRB14 RPS6KB1 DAG1 EPS8 KRT7 GSK3B EDN1 LY6D APC SYNM SYMPK VAV1 CALD1
PCNA GAST RRAS CCKBR FLNC SDC2 MARCKS ANK1 CD79A SPINK5 SORBS2 SMAD3 KRT3 FMN1 KRAS CCN1 MPDZ RUNX2 ERBB3 EFS GRHL2 ASAP2 RAB13 MARK2 ANXA2
SRF ANGPT2 RAP1A LIM2 TYRO3 ITGB5 NRP1 PLCG1 LGALS3 THY1 MMP1 AXIN1 MARCHF7 NPS ARHGAP31 CRB2 LCK MMP13 DES INSR MYOC PAK2 CD2AP SSX2IP FOCAD
MYL2 EPHB2 ITGA1 ISL1 WNT5A ITGA8 TESK1 AFP FHL2 CCN3 EPHB4 MAP4K5 FGFR2 TIMP1 RHOJ MARVELD2 MUC4 CALCA PDSS1 IL1B EGFL6 PTPRB COL22A1 PI3 ACTA1
CXCR4 CAPN2 PGR TTN PTGS2 MYLK3 MMP3 B3GNT6 ABCF2 SPARC CFL1 NGF ACTN1 PRKD3 NTN1 ZER1 PARP1 BMX RTCB F8 WNT1 CELSR1 KRT5 CD68 KRT20
STARD8 WAS S100A4 STK4 XIRP2 NEB WNT2 GRB10 ABL1 PRP4K PARD3 EPHA1 HECTD1 TGM1 TLK1 RTKN NET1 SIPA1L3 PTPRH SRCIN1 CD82 SIRPA MYOCD CLDN11 SDCBP
VWF DNAH8 KRT12 FHL1 CDH6 GP6 MAPK9 HSP90AA1 LOX TTC9 SOS1 PTGER4 FGR MBTPS2 KRT4 COL18A1 MIR197 SRRM1 MACF1 ARAP2 CASP8 RAPGEF3 TBX1 CXCL8 WNT3A
RET ANKRD28 TGFB1I1 SYP PTPN14 BMP2 RASSF8 DDR1 MYL12A PODXL DIXDC1 EGFL7 ANXA5 ADAM15 FLNB LIMD1 NEO1 NES TF CALM2 CALM3 HNRNPU CALM1 LIN7A CDX1
TMSB4X BSG CCR1 PLCG2 HBA1 TP63 PLS1 ATG13 FBN1 ANXA9 SEMA3A HBEGF PCDH18 HBA2 RECK CD47 EPHA4 SLC12A4 WTIP RAP1B ADAM10 PDCD10 PIK3CA EVL CDH13
ADAM17 XIRP1 PHACTR4 ACP3 PACSIN2 LAMA5 UBE3A BIRC5 NPHS1 RABL3 S1PR2 AR SERPINE1 MIR223 PDGFB NELL1 PPP1R12A RAVER1 MUC1 EFNB3 MCF2 PEPD STK25 IL6 RHOA
DAP ULK1 COL1A1 POSTN CCL2 CLASP2 FSCN3 ANKK1 PTPRT PSEN1 MDM2 TMEM204 RALA MAPK7 XIAP PTPRF MAP2K1 PRKN NECTIN3 HCK RAPH1 DAB2 MGAT3 KRT16 B4GALT3
B4GALT2 PTPRN2 EDAR FSCN2 NUMB SHH ITGB1BP2 RHOBTB2 PPP2CA NRP2 ARHGEF2 ARHGEF12 CLDN20 COL13A1 KCNG2 LGI3 ADAM12 MIR95 CLDN19 MICALL2 CCDC85C PAK4 NOX1 CASP6 PPP1CA
PLAT GUK1 CDK4 TYK2 CDH7 DCC SVIL KRT81 SCARA5 AXIN2 DYRK1A KITLG MYO7A ACHE FTL TNK2 ARHGAP10 NOX4 AXL SELE AREG CCR5 KRTAP3-2 KLK14 VSIG1
ITGAM TRPM7 SFRP4 CDH19 BAX PTPRJ PPP6C ATP2A2 PPP3CC PKD1P6 CDK2 STK11 LATS1 LAMA2 DLG1 BMP4 ALCAM NIBAN2 ESPN DCN MERTK MPP3 RICTOR PPP5C SEMA3E
BST1 PTPA FTH1 PDGFRB PPP2CB COL7A1 IL32 CDK5 INPP5D PAX6 LOXL2 CSPG4 PLK4 ZEB1 S1PR1 STRADA PIK3CG ERBB4 CDCP1 VANGL2 PTPRS DPT CLDN14 EPHA3 MYOM1
ENPP2 KRT19 PTPRM CSRNP3 BCL2L1 EPHB3 KRT73 PPP3CB PTGER2 GJB2 HAS2 PPEF1 CDH4 MARK3 KLK6 FES EFNB2 NFKBIA ATP2C1 MYOG B4GALT6 LPAR2 IRS2 AQP3 RNGTT
MIR15B CD4 RPSA RIPK1 CDH18 FZD4 PPP3CA MYCN NID1 FBLIM1 MFGE8 KRT86 VCAN AHR TMIGD2 AKAP12 LAMA3 TAC1 CPNE3 PPP1CB DCHS1 FRMD5 FGFR3 GALNT6 ANKRD13A
GJB1 RHOU SKAP2 TUBA1A RALGDS ANGPTL4 HRG ARHGAP30 ACTR2 ID2 TENM4 ARHGAP24 PPP1CC SLK KRT71 NUMBL AKT2 EPHA5 DNTT GRAP2 ARAP3 CXCR1 EIF4E PF4 PDLIM2
PCDH20 EDNRB GABRB1 COL6A3 MYOD1 KLHL11 CRIP2 SLAMF1 LAMC2 RHOD YOD1 CDH3 CAMSAP3 C4B EXTL1 PTP4A1 GNA12 DUX4L4 DUX4L9 ASB2 CLDN12 AIPL1 SETD7 TEP1 TNXB
ECT2 TNXA ELL SHROOM3 CLDN10 MAP2K7 CCNB1 SEMA3B LAYN SFTPA2 AMER2 GPR52 CTHRC1 BHLHE22 TECTA COL3A1 KIFC3 ARF5 ARHGAP11A NCKIPSD NUDT16L1 NHSL1 NHSL2 VILL EPHA7
RPGRIP1 TNKS2 ARHGAP5 RB1 ARF1 VPS16 PIK3R1 BASP1 MKX CCL8 PDE4D ADGRV1 WIPF2 GUCY2D CIB2 GAS2 SLC16A1 DST GPC1 PCDH15 ETV4 VAMP5 CHCHD2 EIF4EBP1 PLXNC1
TIAM2 TESK2 THSD7A DMTF1 LCP2 FBLN2 LDB3 FBLN7 CCN4 SLC16A11 PLEKHH2 CAPNS1 PNMA6A RALGAPA1 CDKN1B TRIM15 DMPK MYH7B ZDHHC1 ETS1 CCL4 EPHB1 AMER3 ATG101 LAX1
CSRP2 ARFGEF2 PIK3R3 B4GALNT3 PNPLA5 LDB2 MIR21 PAG1 KCNH1 SPDEF ALOX5AP PPFIA2 CAV2 FRK FGF7 JAK1 COL5A2 SH2D3C PNCK PLXND1 TSC2 LPAR6 MYOT ATP5MC3 AHNAK
CRNN PCDH9 SGCD DUX4L8 MYOZ1 VSX1 THBD BSPRY A2ML1 AKR1C4 SNX5 CALB2 ATP2A1 STRN HAVCR2 PPP1R9B CDH20 OVOL1 AK7 GRHL1 RRAS2 TNMD COL6A2 SNTA1 HYAL3
COMP COL14A1 TG KRT9 GJB6 SGCB LLGL2 PRG4 DSPP KANK2 EPN3 THBS4 TCHH EIF4A1 MEOX1 CSH1 UPK3A PCDH12 CSTA MATN3 CDH10 CSH2 KLK13 SCX SSPN
CDHR1 S100B CLEC2A SV2B ADAM22 KRT80 GLB1 STARD7 KRT74 LHB COL8A2 CLK3 SPRY1 PCDH7 FXR1 CD99 EPCAM SLC25A4 CDX2 CLTC IPO7 SLC15A1 TGFBI GAD2 CAV3
CARD6 CHGA LYZ TMPO POMC S100A14 SHOC2 FOXN1 FUT4 ABCG2 COL6A1 AGAP2 CRX GRHL3 RNPS1 FGF8 MYH1 FRY MUC5B CHAT MARVELD3 PCDH17 GPD1L ARHGAP12 PCDH10
AMELX PGM1 SURF1 HPN SCN3A PCDH1 ICOS TEAD4 RYR2 AMELY CDH23 BCHE KLF4 ADRA1D B3GAT1 MYH2 HOXD3 FZD3 NTN4 PPP4C MYO1B ROBO1 MIR203A MYOM2 AMOT
NIPAL4 DLL4 RASD1 SERPINB3 TMOD4 ACTR3 MMP12 PTPRC SPTLC1 PTPRU JAML PABPN1 HIF1A
